Organism: Homo sapiens
Source: Harmonizome dataset DepMap CRISPR Gene Dependency
Set type: cell line
Association: gene-cell line associations by sensitivity of cell line to gene knockdown
Measurement: relative cell proliferation

Genes (175):
RASGRP3, PRKCE, ADRB2, SPANXN1, DTNB, DGKZ, MITF, AHR, CCDC40, SEC24D, OR5B2, OR9K2, TFAP2A, C19orf12, GTPBP1, PLCB3, MYLK3, CLIC2, CTAGE1, PLS1, ERLIN2, SIPA1L3, SMAD2, C22orf42, HELZ,
GNB2, RIC8A, IHO1, UGT2B17, GNAQ, UBXN4, C2CD5, ZRANB3, MON2, OR10A3, BAAT, TMCO6, MAPRE3, SEPHS1, SOX10, OR6C1, HBE1, NEXMIF, PAGR1, ZNF20, PNMA8A, SNX11, MYH1, ELOA, SLC35A2,
TRIM16, OR13C3, PSG2, SPTLC2, ARNT, CYP4B1, ZNF511, CEP170, CCDC47, GNB1, ZMYM2, MAPRE1, SPINK13, HSD3B2, PAQR7, PRKCD, C1orf174, OR51Q1, OR2B6, OR9G1, PAXIP1, CFDP1, BAD, EGLN1, TUBA3E,
IREB2, GREM1, FGF18, MAGEA1, ALKBH8, KIF27, KIF2C, OR4K13, SHOC2, TSLIG2, CD5, TAX1BP1, C11orf58, CCDC74A, COX6A2, TPRX1, APLF, CLIP3, DCAF8L1, ZNF771, OR10H3, ALMS1, ZEB2, CRTC2, CGNL1,
LYPD1, DNAAF2, PRR4, SCAF1, ZNF506, SSTR4, FBXW10B, ATAD3A, GBA2, CHRFAM7A, OR1E1, CORO1C, SLC7A1, PRKD3, SEZ6L, PM20D2, ZNF439, ITGB8, HEATR3, TMEM92, ATP5MGL, UCMA, CSRNP1, PPP1R12B, B3GNT2,
TPRA1, CHMP1A, IL17D, OTUD5, TMEM147, NFE2L1, ARHGAP19, VPS29, RSAD2, DDX1, PLSCR3, EBF2, TNFSF14, RPRM, TPM2, EMC2, C20orf144, EIF4EBP3, HMOX1, RNF112, CDS2, RCCD1, USH1G, MGMT, TMEM145,
VPS13C, TSPOAP1, PUM2, PLCB1, GRIK1, CDS1, PDCL, BLTP3A, SLC39A11, ORC2, PI4KB, TOMM5, CYTH2, RNF38, HSD17B12, LYPLA2, PRDM12, CRTC3, PMEL, CXCL17, GNG11, TSLIG3B, CCDC74B, HMGXB4, PSG11

Set: OMM25
Uveal Melanoma cell line (Cancer Dependency Map)
Link: https://depmap.org/portal/cell_line/ACH-002018
